# SAR-407899

Organism: Homo sapiens
Source: Probes & Drugs

Targets (11):
- CDC42BPB (CDC42 binding protein kinase beta): biochemical pActivity 7.8
- PRKCD (protein kinase C delta): biochemical pActivity 7.68
- PRKG1 (protein kinase cGMP-dependent 1): biochemical pActivity 8.4
- PRKACA (protein kinase cAMP-activated catalytic subunit alpha): biochemical pActivity 7.89
- AAK1 (AP2 associated kinase 1): biochemical pActivity 7.92
- PKN1 (protein kinase N1): biochemical pActivity 7.72
- ROCK2 (Rho associated coiled-coil containing protein kinase 2): inhibitor; biochemical pActivity 7.22
- CDC42BPA (CDC42 binding protein kinase alpha): biochemical pActivity 8.0
- ROCK1 (Rho associated coiled-coil containing protein kinase 1): inhibitor; biochemical pActivity 6.56
- PKN2 (protein kinase N2): biochemical pActivity 8.1
- BMP2K (BMP2 inducible kinase): biochemical pActivity 7.89
